Relations of Homo sapiens GTF3C5 in curated interaction databases, through Pathway Commons

GTF3C5 interacts with AARSD1 (IntAct) [PMID 25036637]; ANKRA2 (IntAct/BioGRID) [PMID 25752541]; BAP1 (BioGRID) [PMID 35446349]; BIRC3 (BioGRID) [PMID 30948266]; BRD4 (BioGRID) [PMID 32416067]; BRD7 (BioGRID) [PMID 26344197]; BRF1 (BioGRID/HPRD) [PMID 10373544]; C19orf33 (BioGRID) [PMID 35831314]; C9orf78 (BioGRID) [PMID 35241646]; CBX1 (IntAct/BioGRID) [PMID 26496610]; CCDC8 (BioGRID) [PMID 24711643]; CCNF (BioGRID) [PMID 36114006]; CD44 (BioGRID) [PMID 33961781]; CDC5L (IntAct) [PMID 20467437]; CDCA5 (BioGRID) [PMID 31010829]; CDK7 (IntAct/BioGRID) [PMID 29568061]; CDK8 (IntAct/BioGRID) [PMID 29568061]; CENPA (BioGRID) [PMID 34079125]; CEP250 (BioGRID) [PMID 23443559]; CFH (BioGRID) [PMID 34943047]; CFTR (IntAct) [PMID 36012204]; CIAO1 (IntAct) [PMID 17353931]; CIB2 (BioGRID) [PMID 33961781]; CIC (BioGRID) [PMID 29844126]; COIL (BioGRID) [PMID 34079125].
GTF3C5 interacts with COQ8A (IntAct/BioGRID) [PMID 32707033]; CSNK2A1 (BioGRID) [PMID 35271311]; CSNK2A2 (IntAct/BioGRID) [PMID 32707033, 35271311]; CSNK2B (BioGRID) [PMID 35271311]; CUL1 (IntAct/BioGRID) [PMID 21145461]; CUL3 (IntAct/BioGRID) [PMID 21145461, 35563538]; DDRGK1 (BioGRID) [PMID 32807901]; DNMT3L (BioGRID) [PMID 24952347]; DOT1L (BioGRID) [PMID 35850772]; DVL2 (BioGRID) [PMID 36398662]; E2F1 (BIND) [PMID 12808131]; ECT2 (BioGRID) [PMID 22990118]; EGLN3 (BioGRID) [PMID 26972000]; EP300 (BioGRID) [PMID 18644873]; ESR2 (IntAct) [PMID 21182203]; ETS2 (IntAct/BioGRID) [PMID 26496610]; EZH2 (BioGRID) [PMID 27634302]; FBL (IntAct/BioGRID) [PMID 26186194, 28514442, 29568061, 33961781]; FBXW5 (BioGRID) [PMID 33961781]; FBXW7 (BioGRID) [PMID 33658012]; FKBP5 (IntAct) [PMID 25036637]; FKBPL (IntAct) [PMID 25036637]; FNBP1 (BioGRID) [PMID 35831314]; FOXB1 (IntAct/BioGRID) [PMID 25609649]; FOXG1 (IntAct/BioGRID) [PMID 25609649].
GTF3C5 interacts with FOXL1 (IntAct/BioGRID) [PMID 25609649]; FOXQ1 (IntAct/BioGRID) [PMID 25609649]; FOXS1 (IntAct/BioGRID) [PMID 25609649]; GBF1 (BioGRID) [PMID 31519766]; GTF3A (BioGRID) [PMID 35271311]; GTF3C1 (IntAct/BioGRID) [PMID 17409385, 22939629, 26344197, 35831314]; GTF3C2 (IntAct/DIP/BioGRID/HPRD) [PMID 7729686, 10373544, 20543138, 22939629, 35831314]; GTF3C3 (IntAct/BioGRID/HPRD) [PMID 10373544, 22939629, 26344197, 28514442, 33961781, 35831314]; GTF3C4 (BioGRID/HPRD) [PMID 10523658, 22939629, 33961781, 35831314]; GTF3C6 (IntAct/BioGRID) [PMID 17409385, 22939629, 35831314]; H2BC21 (BioGRID) [PMID 35271311]; H3-3A (BioGRID) [PMID 36089195]; H3-3B (BioGRID) [PMID 36089195]; H3C1 (IntAct/BioGRID) [PMID 29568061, 36089195]; H3C10 (IntAct/BioGRID) [PMID 29568061, 36089195]; H3C11 (IntAct/BioGRID) [PMID 29568061, 36089195]; H3C12 (IntAct/BioGRID) [PMID 29568061, 36089195]; H3C2 (IntAct/BioGRID) [PMID 29568061, 36089195]; H3C3 (IntAct/BioGRID) [PMID 29568061, 36089195]; H3C4 (IntAct/BioGRID) [PMID 29568061, 36089195]; H3C6 (IntAct/BioGRID) [PMID 29568061, 36089195]; H3C7 (IntAct/BioGRID) [PMID 29568061, 36089195]; H3C8 (IntAct/BioGRID) [PMID 29568061, 36089195]; H4C1 (BioGRID) [PMID 30804502]; H4C11 (BioGRID) [PMID 30804502].
GTF3C5 interacts with H4C12 (BioGRID) [PMID 30804502]; H4C13 (BioGRID) [PMID 30804502]; H4C14 (BioGRID) [PMID 30804502]; H4C15 (BioGRID) [PMID 30804502]; H4C16 (BioGRID) [PMID 30804502]; H4C2 (BioGRID) [PMID 30804502]; H4C3 (BioGRID) [PMID 30804502]; H4C4 (BioGRID) [PMID 30804502]; H4C5 (BioGRID) [PMID 30804502]; H4C6 (BioGRID) [PMID 30804502]; H4C8 (BioGRID) [PMID 30804502]; H4C9 (BioGRID) [PMID 30804502]; HDAC6 (IntAct/BioGRID) [PMID 26496610]; HDLBP (BioGRID) [PMID 36244648]; HNF4A (BIND) [PMID 14988562]; HSF2 (IntAct) [PMID 25036637]; HSPBP1 (BioGRID) [PMID 33961781]; HULC (BioGRID) [PMID 32572027]; IFI16 (BioGRID) [PMID 31665637]; ITFG1 (BioGRID) [PMID 25437307]; JUN (IntAct) [PMID 25609649]; KDM5C (BioGRID) [PMID 33961781]; KLHL34 (BioGRID) [PMID 33961781]; KRT40 (IntAct/BioGRID) [PMID 25416956]; KRTAP10-3 (BioGRID) [PMID 25416956].
GTF3C5 interacts with KRTAP12-3 (IntAct/BioGRID) [PMID 32296183]; LOXL4 (BioGRID) [PMID 33961781]; LRRK2 (IntAct) [PMID 31046837]; MAD2L2 (BioGRID) [PMID 30154076]; MAPT (IntAct) [PMID 26269332]; MAX (BIND) [PMID 12808131]; MDC1 (IntAct/BioGRID) [PMID 29656893]; MDFI (IntAct/BioGRID) [PMID 25416956]; MEN1 (BioGRID) [PMID 35850772]; METTL3 (IntAct/BioGRID) [PMID 29507755]; MLF1 (IntAct) [PMID 25036637]; MLF2 (IntAct) [PMID 25036637]; MOB3C (BioGRID) [PMID 37536630]; MTOR (IntAct/DIP) [PMID 20543138]; MYC (BIND/BioGRID) [PMID 12808131, 29467282, 30415952]; NBEAL2 (IntAct) [PMID 29187380]; NFATC2 (BioGRID) [PMID 27637333]; NIPSNAP1 (IntAct/BioGRID) [PMID 26496610]; NOTCH2NLA (IntAct/BioGRID) [PMID 25416956]; NR3C1 (BioGRID) [PMID 31182584]; NRBP2 (IntAct/BioGRID) [PMID 32707033]; NTRK1 (BioGRID) [PMID 25921289]; NUDC (IntAct) [PMID 25036637]; NUDCD3 (IntAct) [PMID 25036637]; OGT (BioGRID) [PMID 32994395].
GTF3C5 interacts with PARP1 (BioGRID) [PMID 34079125]; PAXIP1 (BioGRID) [PMID 22990118]; PBRM1 (BioGRID) [PMID 22939629, 26344197]; PCNA (IntAct) [PMID 26030842]; PDPK1 (IntAct/BioGRID) [PMID 31980649]; PHB1 (BioGRID) [PMID 27025967]; PHKG2 (IntAct/BioGRID) [PMID 26496610]; PLBD1 (BioGRID) [PMID 33961781]; PLK1 (IntAct/BioGRID) [PMID 25659891, 27173435, 32707033]; PNMA2 (BioGRID) [PMID 33961781]; POLR1G (BioGRID) [PMID 34079125]; POLR3C (BioGRID) [PMID 10373544]; PPM1M (BioGRID) [PMID 33961781]; PRKAR1A (IntAct/BioGRID) [PMID 31980649]; PRKCI (IntAct/BioGRID) [PMID 31980649]; PRKCZ (IntAct/BioGRID) [PMID 31980649]; PRKN (BioGRID) [PMID 35256949, 35509820]; PRPS2 (BioGRID) [PMID 33961781]; PSMD2 (IntAct) [PMID 25036637]; PTEN (BioGRID) [PMID 31685992]; PTGES3 (BioGRID) [PMID 33961781]; PTGES3L-AARSD1 (IntAct) [PMID 25036637]; RBPJ (IntAct/BioGRID) [PMID 25609649]; RECQL4 (BioGRID) [PMID 29229926]; RNF113A (BioGRID) [PMID 35819319].
GTF3C5 interacts with RNPS1 (BioGRID) [PMID 33961781]; RPS16 (BioGRID) [PMID 35271311]; RPTOR (BioGRID) [PMID 33852892]; RRP1B (IntAct) [PMID 20926688]; SF3B3 (BioGRID) [PMID 33961781]; SGTA (IntAct) [PMID 25036637]; SMAD1 (BioGRID) [PMID 27703004]; SMARCAD1 (BioGRID) [PMID 21549307]; SNRNP70 (BioGRID) [PMID 29802200]; SNX27 (BioGRID) [PMID 34315543]; SOX2 (BioGRID) [PMID 34732716]; SPANXN2 (BioGRID) [PMID 33961781]; SPRTN (BioGRID) [PMID 33567341]; SRA1 (BioGRID) [PMID 20398657]; STIP1 (BioGRID) [PMID 33239621]; STUB1 (IntAct) [PMID 25036637]; SUB1 (BioGRID) [PMID 35831314]; TAF1 (BIND) [PMID 12808131]; TAF10 (BioGRID) [PMID 17643375]; TBP (BioGRID/HPRD) [PMID 10373544]; TCF21 (IntAct/BioGRID) [PMID 20211142]; TCF4 (IntAct/BioGRID) [PMID 20211142]; TERF2IP (BioGRID) [PMID 34079125]; TIPARP (BioGRID) [PMID 35439318]; TOP1 (BioGRID) [PMID 35831314].
GTF3C5 interacts with TP53BP1 (IntAct/BioGRID) [PMID 29656893]; TRIM25 (BioGRID) [PMID 29117863]; TRIM28 (BioGRID) [PMID 29955894]; TRIM67 (BioGRID) [PMID 36215168]; TUBB (BioGRID) [PMID 33961781]; TXNIP (BioGRID) [PMID 29378950]; UBXN6 (BioGRID) [PMID 33961781]; UFL1 (BioGRID) [PMID 32807901]; UPP1 (BioGRID) [PMID 33961781]; VCP (BioGRID) [PMID 23383273, 23443559]; WDR5 (BioGRID) [PMID 33022573]; XPO1 (BioGRID) [PMID 26673895]; ZNF44 (BioGRID) [PMID 33961781]; ZRANB1 (BioGRID) [PMID 35944360].
GTF3C5 is in a complex with BDP1 (CORUM) [PMID 12711686]; BRF1 (CORUM) [PMID 12711686]; GTF3A (CORUM) [PMID 12711686]; GTF3C1 (IntAct/CORUM) [PMID 9660958, 10373544, 12711686, 14681455, 17409385, 30053100 and 1 more]; GTF3C2 (IntAct/CORUM) [PMID 9660958, 10373544, 12711686, 14681455, 17409385, 30053100 and 1 more]; GTF3C3 (IntAct/CORUM) [PMID 9660958, 10373544, 12711686, 14681455, 17409385, 30053100 and 1 more]; GTF3C4 (IntAct/CORUM) [PMID 9660958, 10373544, 12711686, 14681455, 17409385, 30053100 and 1 more]; GTF3C6 (IntAct) [PMID 14681455, 17409385, 30053100, 37418517]; SUB1 (CORUM) [PMID 9660958]; TBP (CORUM) [PMID 12711686]; TOP1 (CORUM) [PMID 9660958].